GO term: regulatory region RNA binding
Species: Rattus norvegicus
Database: Gene Ontology annotations
Description: Binding to a RNA region that regulates a nucleic acid-based process. Such processes include transcription, DNA replication, and DNA repair.
Identifier: GO:0001069
Parent terms: is a transcription regulatory region nucleic acid binding; is a RNA binding
Aspect: molecular function
Evidence codes: IDA direct assay; IEA electronic annotation; IPI physical interaction; ISO sequence orthology

Genes annotated directly (5):
- Dhx9 (DExH-box helicase 9): enables, IEA; ISO
- Hnrnpa2b1 (heterogeneous nuclear ribonucleoprotein A2/B1): enables, IDA PMID:9578590
- Ireb2 (iron responsive element binding protein 2): enables, IPI with RGD:732498 PMID:16135072; IPI with RGD:733275 PMID:7523370
- Mbnl1 (muscleblind-like splicing regulator 1): enables, IDA PMID:23511971
- Ptbp1 (polypyrimidine tract binding protein 1): enables, IDA PMID:23511971
